Organism: Homo sapiens
Source: Enrichr library Elsevier Pathway Collection
Set type: genes taking part in a curated pathway
Resource: http://www.transgene.ru/disease-pathways/

Genes (25):
- CEBPB (CCAAT enhancer binding protein beta)
- CREB1 (cAMP responsive element binding protein 1)
- CYP11A1 (cytochrome P450 family 11 subfamily A member 1)
- CYP17A1 (cytochrome P450 family 17 subfamily A member 1)
- CYP19A1 (cytochrome P450 family 19 subfamily A member 1)
- ESR1 (estrogen receptor 1)
- ESR2 (estrogen receptor 2)
- GNAS (GNAS complex locus)
- GPER1 (G protein-coupled estrogen receptor 1)
- HSD17B1 (hydroxysteroid 17-beta dehydrogenase 1)
- HSD17B2 (hydroxysteroid 17-beta dehydrogenase 2)
- HSD3B2 (hydroxy-delta-5-steroid dehydrogenase, 3 beta- and steroid delta-isomerase 2)
- IL1B (interleukin 1 beta)
- NR2F1 (nuclear receptor subfamily 2 group F member 1)
- NR2F2 (nuclear receptor subfamily 2 group F member 2)
- NR5A1 (nuclear receptor subfamily 5 group A member 1)
- PGR (progesterone receptor)
- PTGER2 (prostaglandin E receptor 2)
- PTGER4 (prostaglandin E receptor 4)
- PTGS2 (prostaglandin-endoperoxide synthase 2)
- STAR (steroidogenic acute regulatory protein)
- STS (steroid sulfatase)
- SULT1E1 (sulfotransferase family 1E member 1)
- VEGFA (vascular endothelial growth factor A)
- WT1 (WT1 transcription factor)

Set: Local Estrogen Production in Endometriosis
